spermatogenic failure 25
Rattus norvegicus, Alliance of Genome Resources disease annotations

A spermatogenic failure characterized by maturation arrest at the primary spermatocyte stage resulting in severe oligozoospermia or azoospermia, small testes, and infertility that has material basis in homozygous or compound heterozygous mutation in the TEX15 gene on chromosome 8p12.

Identifier: DOID:0111920
Synonyms: SPGF25
Parent terms: is a autosomal recessive disease; is a spermatogenic failure
Evidence codes: IEA electronic annotation

Associated genes (1):
- Tex15 (testis expressed 15, meiosis and synapsis associated): implicated via orthology, IEA based on TEX15 (Hsa)
